Organism: Homo sapiens
Source: Enrichr library DepMap CRISPR GeneDependency CellLines 2023
Set type: genes whose CRISPR knockout reduces the fitness of a cancer cell line
Resource: https://depmap.org/

Genes (634):
AARS2, AASDHPPT, ABHD11, ABHD17A, ACAD9, ACSL3, ADAT2, ADAT3, ADSS2, AHCYL1, AKIRIN1, AMBRA1, AMY2A, ANKRD49, AP2B1, AQP7, ARL8B, ARMC10, ARPC2, ASCC3, ASH2L, ATIC, ATP23, ATP5ME, ATP5MG,
ATP5PF, ATXN10, ATXN7L3, AURKAIP1, AXIN1, BAP1, BARD1, BAZ1B, BCAR3, BCS1L, BLTP2, BRAF, BRCA1, BRCA2, BRD2, BRI3, BSCL2, C11orf68, C17orf58, C18ORF21, C1D, C1orf122, C1QBP, C3orf38, C9orf78,
CA5A, CACNB3, CACYBP, CAD, CARS2, CCDC12, CCDC137, CCDC6, CCDC85B, CCNF, CCNT1, CD2BP2, CDC25A, CDH2, CDIN1, CDK6, CEND1, CEP55, CEP97, CERS2, CFAP410, CHCHD3, CHD1, CHTF18, CHTF8,
CHTOP, CIP2A, CIRSR, CIT, CKS2, CMC1, CNBP, CNOT9, CNPY2, COA5, COA6, COA7, COASY, COG4, COG7, COQ2, COQ3, COX11, COX15, COX4I1, COX5B, COX6B1, COX6C, COXFA4, CRAMP1,
CRK, CS, CSKMT, CTDNEP1, CTNNBIP1, CUL2, CWC25, CXXC1, CYB5B, CYC1, DARS2, DAXX, DCPS, DCTN1, DDX1, DDX19A, DDX28, DHODH, DICER1, DIDO1, DLD, DLST, DNAAF5, DNAJA1, DNAJB6,
DNLZ, DOT1L, DPY30, DROSHA, DSCC1, DSTN, EARS2, ECSIT, EED, EEF1A1, EEFSEC, EFR3A, EGLN1, EIF3L, EIF5AL1, EIF5B, ELAVL1, ELF2, ELOF1, EMC1, EMC4, ENO1, EPC2, ERAL1, ETV4,
EXO1, FAAP100, FAM25A, FANCM, FARS2, FASN, FASTKD5, FBLIM1, FCGR1A, FDX1, FERMT2, FLCN, FLII, FOSL1, FOXM1, FPGS, FRG2C, FUBP1, FURIN, GART, GATAD2A, GATB, GATC, GCN1, GCSH,
GET1, GET4, GFM1, GFM2, GLRX3, GLRX5, GMNN, GNPNAT1, GOLGA8M, GOLGA8R, GPI, GRAP, GTPBP10, GTPBP8, H2AC21, H2AC7, H2AC8, H2BC3, H3-4, H3C1, H3C11, H3C4, HAPSTR1, HARS2, HCFC1R1,
HEATR3, HEMK2, HEXIM1, HIGD2A, HIKESHI, HK2, HNRNPA1, HNRNPA1L2, HNRNPA2B1, HNRNPR, HSD17B10, HSF1, HSP90AA1, HSPA14, HUS1, IBA57, ICMT, IDH3A, IFNA21, IGF1R, IGLON5, ILK, IMMT, IMPDH2, INPP5K,
INTS4, IPPK, IREB2, IRS2, ISCA1, ISYNA1, ITGAV, ITGB5, ITPA, ITPK1, IWS1, JMJD6, KAT7, KATNB1, KDM8, KDSR, KHDC4, KHSRP, KIF14, KIF18B, KMT2A, KNTC1, KRT33A, KRTAP10-9, KRTAP21-1,
KRTAP4-3, KRTAP5-1, LAGE3, LAMTOR4, LARS2, LCE1B, LCE1F, LCE2C, LCMT1, LENG1, LGALS9, LGALS9B, LIAS, LIN37, LIPT1, LLPH, LRRC37A3, LSM12, LYSET, MAP2K1, MAPK1, MATR3, MBTD1, MCAT, MCMBP,
MDC1, MDM2, MDM4, MEAF6, MECR, MEN1, METTL1, METTL15, METTL17, METTL23, MICOS10, MIMS1, MIOS, MIPEP, MIX23, MKRN1, MMGT1, MPRIP, MRE11, MRM2, MRPL11, MRPL12, MRPL13, MRPL14, MRPL15,
MRPL16, MRPL17, MRPL18, MRPL19, MRPL2, MRPL20, MRPL22, MRPL23, MRPL24, MRPL28, MRPL3, MRPL30, MRPL40, MRPL44, MRPL46, MRPL47, MRPL48, MRPL50, MRPL51, MRPL54, MRPL58, MRPL9, MRPS15, MRPS17, MRPS18B,
MRPS18C, MRPS2, MRPS25, MRPS26, MRPS27, MRPS28, MRPS31, MRPS33, MRPS35, MRPS6, MRPS7, MRPS9, MTCH2, MTERF3, MTFMT, MTG1, MTHFD1, MTIF2, MXRA7, MZF1, NAA30, NAA35, NAF1, NARS2, NASP,
NCKAP1, NCOA4, NDE1, NDUFA13, NDUFA2, NDUFA5, NDUFA6, NDUFA8, NDUFA9, NDUFAF3, NDUFAF7, NDUFB1, NDUFB2, NDUFB4, NDUFB6, NDUFB8, NDUFC1, NDUFS1, NDUFS2, NDUFS3, NEDD4L, NFE2L3, NFU1, NFYA, NGRN,
NME2, NMNAT1, NOA1, NPC1, NPEPPS, NPM1, NR2C2AP, NSMCE1, NSUN4, NUDCD2, NUP188, NUP35, NUTM2A, NXT1, OR1E2, ORC3, OST4, OXSM, PABIR1, PALB2, PARL, PARN, PARS2, PDCD5, PDCD6IP,
PDSS1, PDSS2, PEF1, PET117, PFAS, PGM3, PGP, PIGH, PINX1, PITRM1, PMM2, PNISR, PNKP, POLE3, POLE4, POLG, POLG2, POLR1G, POLR2M, POLR3D, POM121, POT1, POTEH, PPA2, PPCS,
PPM1D, PPM1G, PPME1, PPP1CC, PPP2R2A, PPP2R5C, PPP6C, PRADC1, PRAMEF18, PRAMEF20, PRB4, PRDM10, PRKRIP1, PRORP, PSME3, PSMG1, PSTK, PTCD1, PTGES3, PTK2, QRSL1, RAB18, RAB26, RAD51B, RANBP1,
RARS2, RBBP7, RBFA, RBM10, RBSN, RCC1L, RELA, REV3L, RHOA, RMND5A, RNASEH2A, RNASEH2C, RNASEK, RNF168, RPIA, RPL13A, RPL15, RPL21, RPL23A, RPL35A, RPL36A, RPL6, RPL7L1, RPRD1B, RPS10,
RPS2, RPSA, RPUSD3, RPUSD4, RRAGA, RRAGC, RRN3, RRP36, RTRAF, RTTN, SAMD4B, SAP130, SCG5, SCO2, SCYL1, SDHA, SDHAF1, SDHAF2, SDHB, SEC62, SELENOH, SEPHS2, SEPSECS, SETD5, SETDB1,
SIGLEC11, SINHCAF, SLC16A1, SLC25A26, SLC25A38, SLC25A5, SLC30A9, SLC31A1, SLC35B2, SLC39A10, SLC4A7, SLIRP, SLX9, SMIM7, SMS, SNRNP48, SNRPD3, SOX10, SPATA31A7, SPRR1A, SPRR1B, SPRR2F, SREBF1, SREK1, SRM,
SSBP1, SSBP3, STN1, STRIP1, STT3A, SUMO2, SURF2, SURF4, SUZ12, SYNCRIP, TACC3, TADA2A, TAF1D, TAFAZZIN, TBC1D20, TDP2, TEAD1, TEAD4, TECR, TEDC1, TEDC2, TEFM, TEN1, TFB1M, THAP5,
THOC6, TIMM8A, TIPRL, TKT, TLCD1, TMCO6, TMEM201, TMEM240, TMEM242, TMX2, TNPO1, TPRKB, TRIM28, TRIT1, TRMT10C, TRMT6, TRMT61A, TRUB2, TSC2, TSC22D2, TSEN34, TSLIG3B, TUBB4B, TUBD1, TUBE1,
TUFM, TWNK, TYRO3, UBAP2L, UBB, UBE2S, UBE2V1, UBE3D, UBE4B, UBIAD1, UFL1, UFM1, UGP2, UMPS, UNC50, UQCC1, UQCC2, UQCC3, UQCR10, UQCRB, UQCRQ, USP1, USP24, VCL, VEZT,
VOPP1, VPS16, VPS39, VPS45, VPS4A, VPS52, VPS54, VTI1B, WARS2, WDR36, WDR48, WDR59, WDR70, WDR73, WWTR1, XRCC2, XRCC4, YEATS2, YJEFN3, YTHDF2, YWHAZ, ZBTB12, ZFAND5, ZFP36L2, ZFX,
ZNF236, ZNF273, ZNF511, ZNF593, ZNF622, ZNF98, ZNHIT1, ZRANB2, ZWILCH

Gene set: A-375
